Disease: immunodeficiency 96
Species: Homo sapiens
Database: GenCC gene-disease validity submissions
Identifier: MONDO:0030693

Genes (1):
- LIG1 (DNA ligase 1): definitive (autosomal recessive, ClinGen) PMID:1581963 PMID:8696349; strong (autosomal recessive, Labcorp Genetics (formerly Invitae)) PMID:1351188 PMID:1581963; strong (autosomal recessive, PanelApp Australia) PMID:30395541
